GO term: positive regulation of cell division
Species: Macaca mulatta
Database: Gene Ontology annotations
Description: Any process that activates or increases the frequency, rate or extent of cell division.
Identifier: GO:0051781
Synonyms: up regulation of cell division; up-regulation of cell division; upregulation of cell division
Parent terms: is a positive regulation of cellular process; is a regulation of cell division
Regulates: positively regulates cell division
Child terms with annotated genes: positive regulation of cytokinesis (35)
Aspect: biological process
Evidence codes: IEA electronic annotation; ISS sequence or structural similarity

Genes annotated directly (1):
- NKX3-1 (NK3 homeobox 1): involved in, IEA; ISS

Genes annotated directly: involved in, IEA (5):
SIRT2, FGF1, HTR2B, TAL1, SHH

Further genes annotated to more specific terms (35):
- PKN2 (protein kinase N2)
- RAB11A (RAB11A, member RAS oncogene family)
- PKP4 (plakophilin 4)
- TAS1R2 (taste 1 receptor member 2)
- ARF6 (ADP ribosylation factor 6)
- NUP62 (nucleoporin 62)
- AURKB (aurora kinase B)
- RAB11FIP3 (RAB11 family interacting protein 3)
- CXCR5 (C-X-C motif chemokine receptor 5)
- KIF14 (kinesin family member 14)
- CDC25B (cell division cycle 25B)
- SSTR5 (somatostatin receptor 5)
- DRD2 (dopamine receptor D2)
- PRKCE (protein kinase C epsilon)
- CSPP1 (centrosome and spindle pole associated protein 1)
- CUL3 (cullin 3)
- CDC14B (cell division cycle 14B)
- GIPC1 (GIPC PDZ domain containing family member 1)
- CIT (citron rho-interacting serine/threonine kinase)
- OPN1LW (opsin 1, long wave sensitive)
- SPAST (spastin)
- ECT2 (epithelial cell transforming 2)
- CDC14A (cell division cycle 14A)
- DRD3 (dopamine receptor D3)
- CDC42 (cell division cycle 42)
- RACGAP1 (Rac GTPase activating protein 1)
- CDC6 (cell division cycle 6)
- RHOA (ras homolog family member A)
- CDC14C (cell division cycle 14C)
- CENPV (centromere protein V)
- KIF20B (kinesin family member 20B)
- TAS2R13 (taste 2 receptor member 13)
- WNK1 (WNK lysine deficient protein kinase 1)
- RXFP3 (relaxin family peptide receptor 3)
- EXOC7 (exocyst complex component 7)
